Organism: Homo sapiens
Source: Harmonizome dataset HPO Gene-Disease Associations
Set type: phenotype
Association: gene-phenotype associations by mapping disease genes to disease phenotypes
Measurement: association by data aggregation

Genes (284):
PHGDH, MYD88, FLT4, LIG4, LYZ, ITGB4, F12, ACAD9, HDAC8, CAMTA1, RIT1, NPHS2, PCCA, WNT7A, GBE1, SLC25A13, BUB1, COL1A1, CD79B, LIPN, TREX1, FECH, DYNC2I1, TSC2, AVPR2,
LAMB3, MVK, PRKAR1A, RMRP, WDR35, PCCB, KLF1, GBA1, SCARB2, ACADM, OTC, SCNN1B, CPS1, ANKRD55, ASS1, DHCR7, HBA2, ZFP57, CYP24A1, FOXG1, ANTXR1, SLC26A2, NUBPL, COL11A1, NDUFS6,
IGHM, MCEE, GNAQ, KIF11, MAP2K2, MAP2K1, GLE1, CFTR, DHDDS, MPI, GUSB, COL1A2, NPHS1, INPPL1, NAGA, ABCD3, TMPRSS15, ATN1, RAG2, PTEN, NDUFV2, SCNN1A, TRIP11, ACTG1, ELN,
SMC1A, DCLRE1C, SCNN1G, ALG1, CHRND, PTH1R, ERBB3, CYP11B2, CCN6, DIS3L2, PTPN2, GTF2IRD1, BCL6, HLA-DRB1, AK2, SMC3, FIG4, LRRC8A, HFE, APOA1, TBL2, SUMF1, RAD21, ANKH, PTPN11,
LAMB2, CYP4F22, DYNC2H1, LIMK1, FAS, TYK2, KRT2, RAG1, PRF1, PMM2, ASL, CLCNKA, LPIN2, TNFRSF1A, ALOX12B, RBM8A, ASAH1, CTNS, BRAF, IL2RB, IKBKG, MIF, HADHB, FGG, ADAMTS2,
SCN4A, FGFR3, STAT4, PKLR, SPINK1, AIP, PTPN22, NDUFA1, KCTD1, SLC40A1, KCNJ1, PRSS1, NR3C2, ACTN4, SLC17A5, APOE, BUB3, COQ8B, PTPRO, SERPING1, FRG1, GLA, PDSS2, PAX2, NDUFAF3,
IFT80, PLEC, FGB, SLC35D1, LAMA3, BAZ1B, KRAS, ADA, SLC5A1, RAPSN, DYNC2I2, SPINK5, IL6, MRPS16, NDUFA11, PKHD1, HBA1, BLNK, LAMC2, SOS1, BCL2, FLNB, IL2RG, LMX1B, UROD,
LBR, FAT4, CCBE1, NLRP3, TCF3, ACTB, MKKS, NDUFS1, MED12, CHD7, ABCC9, CTLA4, SLCO2A1, HPGD, TGM1, CA12, BCKDHB, NR2E3, BCKDHA, IVD, CD79A, NDUFB9, SHANK3, MMAB, PDE6G,
NDUFB3, PLCE1, HGD, ANTXR2, NIPBL, SMCHD1, SLC12A1, AQP2, MRPS22, RFC2, NDUFAF5, PIK3R1, PRTN3, ALAS2, ACAT1, DUX4, FGA, IL1RN, NDUFAF4, RIN2, NDUFS3, AGGF1, HLA-DPB1, NEK1, ATP6V0A4,
BUB1B, SETBP1, PEX5, CLCNKB, ACSF3, RAF1, NR0B1, FOXRED1, VPS33B, UBR1, CLIP2, NDUFV1, ARHGDIA, NDUFAF2, NDUFAF1, DBT, CDAN1, FOXC2, RYR1, AKT1, NOD2, OCRL, COL8A2, BSND, RANBP2,
IL7R, NEUROG3, MEFV, MMAA, GATA2, COL2A1, NDUFS2, SOX18, MYO1E, CHRNA1, LCT, GTF2I, CEP57, TSC1, NEU1, MYO5B, CD247, ALG8, NDUFS4, NIPAL4, HADHA, A2ML1, NRAS, FN1, SLC26A3,
EBP, GNPTAB, ABCA12, IL2RA, GPC6, CHRNG, KAT6B, IGLL1, MMUT

Gene set: abnormality of fluid regulation
An abnormality of the regulation of body fluids. (Human Phenotype Ontology, HP_0011032)
Link: http://compbio.charite.de/hpoweb/showterm?id=HP:0011032
